# Hereditary Coproporphyria (HCP)

Organism: Homo sapiens
Source: SMPDB, Enrichment Map gene sets

Genes (16):
- HMBS (hydroxymethylbilane synthase)
- BLVRA (biliverdin reductase A)
- CPOX (coproporphyrinogen oxidase)
- FLVCR2 (FLVCR choline and putative heme transporter 2)
- COX10 (cytochrome c oxidase assembly factor heme A:farnesyltransferase COX10)
- ALAD (aminolevulinate dehydratase)
- GUSB (glucuronidase beta)
- FECH (ferrochelatase)
- UROS (uroporphyrinogen III synthase)
- FTMT (ferritin mitochondrial)
- HMOX1 (heme oxygenase 1)
- UGT2B11 (UDP glucuronosyltransferase family 2 member B11)
- COX15 (cytochrome c oxidase assembly factor COX15)
- UROD (uroporphyrinogen decarboxylase)
- PPOX (protoporphyrinogen oxidase)
- ALAS1 (5'-aminolevulinate synthase 1)

Identifier: SMP0000342
